# LRRC7-AS1

Organism: Homo sapiens
Source: Enrichr library lncHUB lncRNA Co-Expression
Set type: genes whose expression correlates most with the named gene across public RNA-seq samples
Resource: https://amp.pharm.mssm.edu/lnchub/

Genes (100):
- ACBD7 (acyl-CoA binding domain containing 7)
- ADAM22 (ADAM metallopeptidase domain 22)
- ADCYAP1R1 (ADCYAP receptor type I)
- ADGRB3 (adhesion G protein-coupled receptor B3)
- ADGRL3 (adhesion G protein-coupled receptor L3)
- AMER2 (APC membrane recruitment protein 2)
- ANK2 (ankyrin 2)
- APBB1 (amyloid beta precursor protein binding family B member 1)
- APC (APC regulator of Wnt signaling pathway)
- ARNT2 (aryl hydrocarbon receptor nuclear translocator 2)
- ASTN1 (astrotactin 1)
- ATP1A2 (ATPase Na+/K+ transporting subunit alpha 2)
- ATP6V1G2 (ATPase H+ transporting V1 subunit G2)
- B3GAT1 (beta-1,3-glucuronyltransferase 1)
- BRINP1 (BMP/retinoic acid inducible neural specific 1)
- BSN (bassoon presynaptic cytomatrix protein)
- CACNG8 (calcium voltage-gated channel auxiliary subunit gamma 8)
- CADM2 (cell adhesion molecule 2)
- CDH10 (cadherin 10)
- CELF5 (CUGBP Elav-like family member 5)
- CHN1 (chimerin 1)
- CLIP3 (CAP-Gly domain containing linker protein 3)
- CNKSR2 (connector enhancer of kinase suppressor of Ras 2)
- CREG2 (cellular repressor of E1A stimulated genes 2)
- CTNND2 (catenin delta 2)
- CYP46A1 (cytochrome P450 family 46 subfamily A member 1)
- DENND5A (DENN domain containing 5A)
- DLG2 (discs large MAGUK scaffold protein 2)
- DLGAP1 (DLG associated protein 1)
- DNAJC18 (DnaJ heat shock protein family (Hsp40) member C18)
- DNAJC6 (DnaJ heat shock protein family (Hsp40) member C6)
- DOK6 (docking protein 6)
- DTNA (dystrobrevin alpha)
- ENHO (energy homeostasis associated)
- ERC2 (ELKS/RAB6-interacting/CAST family member 2)
- FAM168A (family with sequence similarity 168 member A)
- FMN2 (formin 2)
- FUT9 (fucosyltransferase 9)
- GABRB1 (gamma-aminobutyric acid type A receptor subunit beta1)
- GABRG1 (gamma-aminobutyric acid type A receptor subunit gamma1)
- GNAO1 (G protein subunit alpha o1)
- GPM6A (glycoprotein M6A)
- GPM6B (glycoprotein M6B)
- GPR75 (G protein-coupled receptor 75)
- GRIN2B (glutamate ionotropic receptor NMDA type subunit 2B)
- GRM5 (glutamate metabotropic receptor 5)
- HPCAL4 (hippocalcin like 4)
- HTR2A (5-hydroxytryptamine receptor 2A)
- JPH3 (junctophilin 3)
- KCNA2 (potassium voltage-gated channel subfamily A member 2)
- KCNJ10 (potassium inwardly rectifying channel subfamily J member 10)
- KCNJ9 (potassium inwardly rectifying channel subfamily J member 9)
- KIAA0513 (KIAA0513)
- KIF1B (kinesin family member 1B)
- KIF5A (kinesin family member 5A)
- KIF5C (kinesin family member 5C)
- KLHL32 (kelch like family member 32)
- LRRC7 (leucine rich repeat containing 7)
- LSAMP (limbic system associated membrane protein)
- MAP1A (microtubule associated protein 1A)
- MAP2 (microtubule associated protein 2)
- MTURN (maturin, neural progenitor differentiation regulator homolog)
- NACC2 (NACC family member 2)
- NAP1L3 (nucleosome assembly protein 1 like 3)
- NCAM1 (neural cell adhesion molecule 1)
- NCS1 (neuronal calcium sensor 1)
- NDRG2 (NDRG family member 2)
- NPTXR (neuronal pentraxin receptor)
- NRSN1 (neurensin 1)
- NRXN1 (neurexin 1)
- NRXN2 (neurexin 2)
- NTRK3 (neurotrophic receptor tyrosine kinase 3)
- OPCML (opioid binding protein/cell adhesion molecule like)
- OTUD7A (OTU deubiquitinase 7A)
- PCYT1B (phosphate cytidylyltransferase 1B, choline)
- PNMA2 (PNMA family member 2)
- PNMA8C (PNMA family member 8C)
- PPP2R2B (protein phosphatase 2 regulatory subunit Bbeta)
- RAB6B (RAB6B, member RAS oncogene family)
- RAPGEF4 (Rap guanine nucleotide exchange factor 4)
- RGS7BP (regulator of G protein signaling 7 binding protein)
- RTN1 (reticulon 1)
- RTN3 (reticulon 3)
- SCN2B (sodium voltage-gated channel beta subunit 2)
- SEPTIN3 (septin 3)
- SH3GL2 (SH3 domain containing GRB2 like 2, endophilin A1)
- SLC17A7 (solute carrier family 17 member 7)
- SLC1A2 (solute carrier family 1 member 2)
- SLC39A12 (solute carrier family 39 member 12)
- SLC9A6 (solute carrier family 9 member A6)
- SNAP91 (synaptosome associated protein 91)
- SNN (stannin)
- STX1B (syntaxin 1B)
- SYN2 (synapsin II)
- SYNJ1 (synaptojanin 1)
- SYT11 (synaptotagmin 11)
- TMOD2 (tropomodulin 2)
- TTLL7 (tubulin tyrosine ligase like 7)
- VXN (vexin)
- WASF3 (WASP family member 3)
